# TRAF6 mediated IRF7 activation in TLR7/8 or 9 signaling

Organism: Homo sapiens
Source: miEAA, miRPathDB Reactome mature

microRNAs (5):
hsa-miR-146a-5p, hsa-miR-2114-5p, hsa-miR-21-5p, hsa-miR-6716-5p, hsa-miR-146b-5p
